microRNA set: NONHSAG035982
Species: Homo sapiens
Database: miEAA, NPInter mature

microRNAs (3):
hsa-miR-133b, hsa-miR-136-3p, hsa-miR-323a-3p
